# Lung_Tessema08_43genes

Organism: Homo sapiens
Source: GeneSigDB
Tissue: Lung
Study organism: Human
Platform: Agilent_Human1Av2
Source paper: PMID 18339850, Table11

Table 1. Characteristics of the CpG islands analyzed *Obs/Exp = (CpG * N) / (C * G). cRestriction sites within the COBRA-analyzed regions.

Genes (42):
ACAT2 ADGRG6 AIG1 AKAP12 CCN2 CCNC CDC40 CNKSR3 CRYBG1 DACT2 FUCA2 IL20RA LATS1 MAP3K4 MAP3K5 MAP3K7 MTHFD1L MYB NR2E1 PDCD2 PERP PEX3 PEX7 PHF10 PLAGL1
PNLDC1 PTPRK RAB32 REV3L RRAGD SASH1 SLC60A2 SMAP1 SOD2 SYNE1 SYNJ2 SYTL3 TBPL1 TCF21 TNFAIP3 TTK WTAP
